Gene list: LINC01502
Species: Homo sapiens
Database: Enrichr library lncHUB lncRNA Co-Expression
Set type: genes whose expression correlates most with the named gene across public RNA-seq samples
Resource: https://amp.pharm.mssm.edu/lnchub/

Genes (100):
- CLCN7 (Cl-/H+ antiporter 7)
- CAPN3 (calpain 3)
- EN2 (engrailed homeobox 2)
- QPCT (glutaminyl-peptide cyclotransferase)
- MELTF (melanotransferrin)
- SLC38A8 (solute carrier family 38 member 8)
- LRGUK (leucine rich repeats and guanylate kinase domain containing)
- GPR137B (G protein-coupled receptor 137B)
- SPATA31A3 (SPATA31 subfamily A member 3)
- HPS4 (HPS4 biogenesis of lysosomal organelles complex 3 subunit 2)
- SPATS1 (spermatogenesis associated serine rich 1)
- TDRD3 (tudor domain containing 3)
- SAMM50 (SAMM50 sorting and assembly machinery component)
- GPR85 (G protein-coupled receptor 85)
- PARVB (parvin beta)
- CD63 (CD63 molecule)
- GSTO1 (glutathione S-transferase omega 1)
- VGF (VGF nerve growth factor inducible)
- PCLO (piccolo presynaptic cytomatrix protein)
- LUZP4 (leucine zipper protein 4)
- MC1R (melanocortin 1 receptor)
- WFDC1 (WAP four-disulfide core domain 1)
- TP53TG3C (TP53 target 3C)
- MCAM (melanoma cell adhesion molecule)
- SPATA31A1 (SPATA31 subfamily A member 1)
- TP53TG3E (TP53 target 3 family member E)
- SLC27A3 (solute carrier family 27 member 3)
- GYPC (glycophorin C (Gerbich blood group))
- AGAP3 (ArfGAP with GTPase domain, ankyrin repeat and PH domain 3)
- FLG2 (filaggrin 2)
- SLC7A4 (solute carrier family 7 member 4)
- DNAJA4 (DnaJ heat shock protein family (Hsp40) member A4)
- RAB32 (RAB32, member RAS oncogene family)
- PMEL (premelanosome protein)
- TP53TG3B (TP53 target 3B)
- POU3F1 (POU class 3 homeobox 1)
- TRIM62 (tripartite motif containing 62)
- SPATA31A5 (SPATA31 subfamily A member 5)
- SLC16A6 (solute carrier family 16 member 6)
- ABCD1 (ATP binding cassette subfamily D member 1)
- OR4A16 (olfactory receptor family 4 subfamily A member 16)
- IGSF8 (immunoglobulin superfamily member 8)
- VPS33B (VPS33B late endosome and lysosome associated)
- ARPC1B (actin related protein 2/3 complex subunit 1B)
- SOX10 (SRY-box transcription factor 10)
- CEP295NL (CEP295 N-terminal like)
- ARFGAP1 (ARF GTPase activating protein 1)
- C10orf90 (chromosome 10 open reading frame 90)
- VAT1 (vesicle amine transport 1)
- UCN2 (urocortin 2)
- QPCTL (glutaminyl-peptide cyclotransferase like)
- TEKT5 (tektin 5)
- TP53TG3 (TP53 target 3)
- GLMP (glycosylated lysosomal membrane protein)
- ENTHD1 (ENTH domain containing 1)
- ARSG (arylsulfatase G)
- MGAT5B (alpha-1,6-mannosylglycoprotein 6-beta-N-acetylglucosaminyltransferase B)
- GBA1 (glucosylceramidase beta 1)
- SPACA3 (sperm acrosome associated 3)
- TRPV2 (transient receptor potential cation channel subfamily V member 2)
- WIPI1 (WD repeat domain, phosphoinositide interacting 1)
- ITPKB (inositol-trisphosphate 3-kinase B)
- CDK2 (cyclin dependent kinase 2)
- MLANA (melan-A)
- TP53TG3F (TP53 target 3 family member F)
- EMILIN2 (elastin microfibril interfacer 2)
- TSPAN10 (tetraspanin 10)
- KCNAB2 (potassium voltage-gated channel subfamily A regulatory beta subunit 2)
- UBAP1L (ubiquitin associated protein 1 like)
- SNCA (synuclein alpha)
- MAD1L1 (mitotic arrest deficient 1 like 1)
- SPATA31A7 (SPATA31 subfamily A member 7)
- PAEP (progestagen associated endometrial protein)
- SLC7A5 (solute carrier family 7 member 5)
- MITF (melanocyte inducing transcription factor)
- OCA2 (OCA2 melanosomal transmembrane protein)
- GPR150 (G protein-coupled receptor 150)
- GPR143 (G protein-coupled receptor 143)
- FMN1 (formin 1)
- MFSD12 (major facilitator superfamily domain containing 12)
- RUNX3 (RUNX family transcription factor 3)
- TTYH3 (tweety family member 3)
- BACE2 (beta-secretase 2)
- BIN3 (bridging integrator 3)
- TYR (tyrosinase)
- VPS18 (VPS18 core subunit of CORVET and HOPS complexes)
- NCKAP5L (NCK associated protein 5 like)
- MAD2L1BP (MAD2L1 binding protein)
- HEXA (hexosaminidase subunit alpha)
- BIRC7 (baculoviral IAP repeat containing 7)
- TRPM1 (transient receptor potential cation channel subfamily M member 1)
- TP53TG3D (TP53 target 3D)
- OR2C3 (olfactory receptor family 2 subfamily C member 3)
- SLC45A2 (solute carrier family 45 member 2)
- CTSZ (cathepsin Z)
- PLOD3 (procollagen-lysine,2-oxoglutarate 5-dioxygenase 3)
- SPATA31A6 (SPATA31 subfamily A member 6)
- PSEN2 (presenilin 2)
- SLC5A4 (solute carrier family 5 member 4)
- AVPI1 (arginine vasopressin induced 1)
